# peptide lactyltransferase (CoA-dependent) activity

Organism: Bos taurus
Source: Gene Ontology annotations
Aspect: molecular function
Evidence codes: IEA electronic annotation

Catalysis of the reaction: (L-lysyl-[protein] + lactoyl-CoA = CoA + H+ + N(6)-lactoyl-L-lysyl-[protein].

Genes annotated directly (2):
- CREBBP (CREB binding protein): enables, IEA
- KAT5 (lysine acetyltransferase 5): enables, IEA

Further genes annotated to more specific terms (1):
- EP300 (E1A binding protein p300)

Identifier: GO:0120300
Parent terms: is a acyltransferase activity, transferring groups other than amino-acyl groups
Child terms with annotated genes: histone lactyltransferase (CoA-dependent) activity (1)
